# ZNF16 (zinc finger protein 16)

Organism: Homo sapiens
Source: ChEA3 tissue library, heart
Content: genes co-expressed with the factor in samples of this tissue

Co-expressed genes (300):
ZNF416, HEATR6, EXOSC10, DDX19A, POLR3C, KANSL2, POLR2D, RNF34, COA7, TSR1, SUDS3, CRKL, TTI1, ZSCAN21, RNF4, TLK2, MIS12, ZSCAN25, MTNAP1, ZNF35, ZNF623, CDC23, XPO7, LARS1, DCTN5,
ZNF134, RBSN, EXD2, ZNF7, WDR20, YAE1, POGK, ZFYVE9, TRMT11, PRKAB1, DHX8, VIPAS39, WDCP, NUP98, NUP153, NSUN2, SNX5, RBM23, ACACA, PHAF1, ZNF329, ANAPC5, SP1, FAM120AOS, MTOR,
ANAPC7, FBXO34, ZNF473, ZNF669, PPP4R3A, GTF3C2, BRD8, PRPF8, FOXJ3, OSBP, PIK3R4, MED1, N4BP1, CEP89, ZNF532, CHD8, METTL2A, TTC17, ZNF574, NVL, PIP4K2B, POLG2, ZNF304, FBXW11, ETV3,
BRAP, NCBP3, BAZ1B, USP7, UTP4, NUP188, ZNF592, SMU1, PRDM4, ZIK1, HMGN4, MCM3AP, PSTK, PIP5K1A, SIMC1, FAM120B, PRORP, ZBTB2, RRAGB, PSPC1, NOA1, YTHDF1, ICE1, CSTF1, ZNF627,
ZSCAN12, RYK, DNAJC14, PPP4R1, ANKFY1, ENOPH1, COX15, URB2, SIN3A, ZNF318, TTC27, TIMM10B, DDX42, WDR48, GEMIN5, RRP1B, ZW10, DFFA, TMEM184C, AMBRA1, RBM12, ATXN7L3B, MED14, ZSCAN9, ACTL6A,
SEC24B, KIAA1191, KCTD6, MRM2, FAN1, ATF2, POLR2B, MRPL9, GLUD1, USP32, MEX3C, HTT, PRMT5, RAD54L2, PCGF6, PRDM10, SLC71A2, ZNF317, API5, CCT2, GDI2, ZBTB34, ZSCAN29, CCDC6, ZNF614,
DDX20, ZFR, ZSCAN22, ZNF548, RTCB, ZNF195, ZBTB49, MKS1, FAM193A, CRCP, ZMYM4, ZKSCAN4, SPIN1, SENP5, CTCF, GLG1, DHX57, RCOR1, LPIN2, IPO9, MED17, ZNF549, THAP12, OXSR1, ZNF526,
CKAP5, PWWP2A, PHLPP2, ZNF740, USP10, BUD13, ISG20L2, ATMIN, GTF2H3, MED20, RPA2, DIDO1, ZNF606, INTS3, TNKS, ZNF689, ZKSCAN2, DDX55, EIF4H, HLCS, LUZP1, DESI2, SS18, RNF38, CAPRIN1,
RUVBL1, DNAJC16, ZBTB24, EFTUD2, RPL7L1, GART, ZNF551, TRIM37, FBXW8, TCF20, DDX50, TASP1, SF3A3, RARS2, STIM2, PARS2, CSNK2A1, USP6NL, MAPKAPK5, BMPR1A, TNKS2, SETD2, VAC14, ESCO1, KANSL1,
ZNF266, TADA2A, HAT1, ELMO2, ZNF776, ZBTB1, SDAD1, PHF20, TSEN15, ZSCAN26, ZNF207, ZNF496, CTNND1, KIAA0753, STAM, FAM234B, S100PBP, NUP85, ZNF155, SIAH2, TTC28, VPS39, SLC37A3, WDR59, PDCD11,
ZNF613, PLAA, NSD3, MAP2K4, CCNC, CNOT10, XRCC5, ANAPC1, EDRF1, ZBTB3, RPRD2, FBXL12, TMBIM6, NCBP1, RP11-437B10.1, KBTBD2, GPATCH8, PHF12, TGFBRAP1, CCDC77, RNF216, SPTY2D1, SLC30A6, ZNF587, ZNF749,
DUSP11, SLC38A9, FKBP15, TOPBP1, POLR3B, XRN2, ZNF28, TTF2, MRPL3, JADE3, USP30, TRIM35, KDM1A, SGPL1, ZNF823, ZNF616, SLC35B4, YEATS2, GEMIN4, DDX31, RTL10, NUP155, EPC2, AP2B1, HACL1
